CBX3 (Homo sapiens): relations recorded in curated interaction databases

CBX3 interacts with AAR2 (BioGRID) [PMID 28515276]; ABCE1 (BioGRID) [PMID 25659154]; ACLY (BioGRID) [PMID 35831314]; ACTG1 (BioGRID) [PMID 35831314]; ADAMTSL4 (IntAct/BioGRID) [PMID 32296183]; ADNP (IntAct/BioGRID) [PMID 20850016, 21888893, 24981860, 27705803, 29795351, 32533114 and 2 more]; ADNP2 (IntAct/BioGRID) [PMID 21888893, 27705803, 32296183, 33961781, 34079125]; ADSS2 (BioGRID) [PMID 22863883]; AGR2 (BioGRID) [PMID 30575818]; AHCTF1 (BioGRID) [PMID 34079125]; AHDC1 (IntAct/BioGRID) [PMID 27705803, 33961781]; ALDH1B1 (BioGRID) [PMID 35831314]; ANLN (BioGRID) [PMID 31586073, 34079125]; ANP32E (BioGRID) [PMID 34079125]; ARG1 (IntAct/BioGRID) [PMID 27705803]; ARID2 (BioGRID) [PMID 34079125]; ARID3B (BioGRID) [PMID 34079125]; ARK2N (BioGRID) [PMID 34079125]; ARL5A (BioGRID) [PMID 12414990]; ASXL2 (BioGRID) [PMID 36180891]; ATAD2 (BioGRID) [PMID 34079125]; ATAD5 (BioGRID) [PMID 34079125]; ATE1 (IntAct) [PMID 21888893]; ATF7IP (BioGRID) [PMID 34079125]; ATG16L1 (BioGRID) [PMID 30196744].
CBX3 interacts with ATRX (BioGRID) [PMID 34079125, 36129980]; ATXN7L2 (IntAct/BioGRID/HPRD) [PMID 16713569]; AURKA (BioGRID) [PMID 23829974]; AURKB (BioGRID) [PMID 23829974]; BAHD1 (BioGRID) [PMID 21252314]; BANF1 (BioGRID) [PMID 19759913]; BAP1 (IntAct/BioGRID) [PMID 19615732, 29686263, 32509391, 34591877, 35446349]; BARD1 (BioGRID) [PMID 25634209, 30874560, 32347575]; BAZ1B (BioGRID) [PMID 34079125]; BAZ2A (BioGRID) [PMID 34079125]; BBX (BioGRID) [PMID 34079125]; BCOR (BioGRID) [PMID 24981860, 34079125]; BCORL1 (BioGRID) [PMID 24981860]; BIRC3 (BioGRID) [PMID 30948266]; BLM (BioGRID) [PMID 34079125]; BMI1 (BioGRID) [PMID 24981860, 27647897]; BRCA1 (BioGRID) [PMID 23074186, 25184681, 25634209, 34079125]; BRD1 (BioGRID) [PMID 34079125]; BRD2 (BioGRID) [PMID 30554943, 31753913, 34079125]; BRD3 (BioGRID) [PMID 30554943, 31753913, 34079125]; BRD4 (BioGRID) [PMID 30554943, 31239290, 32416067, 34079125]; BRIP1 (BioGRID) [PMID 27399284]; BRPF3 (BioGRID) [PMID 34079125]; BTAF1 (BioGRID) [PMID 34079125]; BUD31 (BioGRID) [PMID 34079125].
CBX3 interacts with C11orf58 (BioGRID) [PMID 34079125]; C1orf52 (BioGRID) [PMID 34079125]; C9orf78 (BioGRID) [PMID 34079125]; CACNB4 (BioGRID) [PMID 21220418]; CACTIN (BioGRID) [PMID 34079125]; CACYBP (BioGRID) [PMID 35831314]; CALCOCO2 (BioGRID) [PMID 33545068]; CBX1 (IntAct/BioGRID) [PMID 11336697, 17314413, 21888893, 24981860, 26496610, 27705803 and 3 more]; CBX5 (IntAct/DIP/BioGRID) [PMID 11336697, 15306854, 17314413, 19498464, 20231385, 20562864 and 7 more]; CBX6 (IntAct/BioGRID) [PMID 24981860]; CBX8 (DIP/BioGRID) [PMID 21531907, 24981860, 34079125]; CCDC25 (BioGRID) [PMID 34079125]; CCDC71 (BioGRID) [PMID 34780483]; CCDC71L (IntAct/BioGRID) [PMID 24981860, 27705803, 33961781, 34079125]; CCND2 (BioGRID) [PMID 27371349]; CCNF (BioGRID) [PMID 36114006]; CDC34 (BioGRID) [PMID 29564676]; CDC42 (BioGRID) [PMID 31478661]; CDC73 (BioGRID) [PMID 34079125]; CDCA2 (BioGRID) [PMID 34079125]; CDCA8 (BioGRID) [PMID 34079125]; CDK11A (BioGRID) [PMID 34079125]; CDK12 (BioGRID) [PMID 34079125]; CDK8 (IntAct/BioGRID) [PMID 32707033]; CDK9 (BioGRID) [PMID 26209609].
CBX3 interacts with CDYL (BioGRID) [PMID 34079125]; CENPA (BioGRID) [PMID 15009096]; CENPC (BioGRID) [PMID 34079125]; CENPT (BioGRID) [PMID 34079125]; CFDP1 (BioGRID) [PMID 34079125]; CFTR (IntAct) [PMID 36012204]; CHAF1A (IntAct/BioGRID) [PMID 17065558, 19498464, 20850016, 24981860, 27705803, 33961781 and 1 more]; CHAF1B (IntAct/BioGRID) [PMID 19498464, 20850016, 24981860, 27705803, 34079125]; CHAMP1 (IntAct/BioGRID) [PMID 20850016, 21888893, 24981860, 26496610, 27705803, 33961781 and 1 more]; CHD1 (BioGRID) [PMID 34079125]; CHD1L (BioGRID) [PMID 19661379]; CHD3 (IntAct/BioGRID) [PMID 21888893, 28977666, 34079125]; CHD4 (IntAct/BioGRID) [PMID 21888893, 24981860, 27705803, 28977666, 33283408, 33961781]; CHD5 (IntAct/BioGRID) [PMID 21888893, 33961781]; CHD7 (BioGRID) [PMID 34079125]; CHD8 (BioGRID) [PMID 34079125]; CHD9 (BioGRID) [PMID 36129980]; CHMP4C (BioGRID) [PMID 31586073]; CIC (BioGRID) [PMID 29844126, 34079125]; CIT (BioGRID) [PMID 31586073]; CLSPN (BioGRID) [PMID 34079125]; CLTC (BioGRID) [PMID 35831314]; COBLL1 (BioGRID) [PMID 35831314]; COIL (BioGRID) [PMID 34079125]; CTBP1 (IntAct) [PMID 31041561].
CBX3 interacts with CTNNB1 (BioGRID) [PMID 27684187]; CUL1 (BioGRID) [PMID 21145461]; CUL3 (BioGRID) [PMID 35563538]; CUL4A (BioGRID) [PMID 35831314]; CUL4B (BioGRID) [PMID 24292684]; CUL7 (BioGRID) [PMID 24711643]; CUX1 (BioGRID) [PMID 34079125]; CWC27 (BioGRID) [PMID 34079125]; CWF19L1 (BioGRID) [PMID 34079125]; CWF19L2 (BioGRID) [PMID 34079125]; DACH1 (BioGRID) [PMID 34079125]; DAXX (IntAct/BioGRID) [PMID 24981860, 34079125]; DCK (BioGRID) [PMID 22863883]; DDA1 (BioGRID) [PMID 37689310]; DDB1 (BioGRID) [PMID 35831314]; DDX42 (BioGRID) [PMID 34079125]; DEK (BioGRID) [PMID 34079125]; DHX16 (BioGRID) [PMID 34079125]; DHX38 (BioGRID) [PMID 34079125, 35831314]; DHX8 (BioGRID) [PMID 34079125]; DNAJC8 (BioGRID) [PMID 34079125]; DNMT1 (BioGRID) [PMID 34079125]; DNMT3B (BIND/BioGRID) [PMID 15120635, 20923784]; DNTTIP2 (BioGRID) [PMID 34079125]; DSN1 (BIND/IntAct/BioGRID/HPRD) [PMID 15502821, 24981860, 27705803, 33961781, 34079125].
CBX3 interacts with DUSP28 (BioGRID) [PMID 27432908]; DUSP8 (BioGRID) [PMID 27432908]; DUX4 (IntAct/BioGRID) [PMID 26816005]; DYNLL1 (IntAct/BioGRID) [PMID 27705803]; E2F6 (IntAct/DIP/BioGRID/HPRD) [PMID 12004135, 17468742, 24981860, 27705803, 33961781, 34079125]; EED (BioGRID) [PMID 24457600]; EFTUD2 (BioGRID) [PMID 28515276]; EHMT1 (IntAct/BioGRID/HPRD) [PMID 12004135, 27705803, 33961781, 34079125]; EHMT2 (IntAct/DIP/BioGRID) [PMID 15200951, 17468742, 17962312, 22514736, 24981860, 27705803 and 2 more]; ELAVL1 (BioGRID) [PMID 19322201]; ELF2 (BioGRID) [PMID 34079125]; ELOA (BioGRID) [PMID 34079125]; EP300 (BioGRID) [PMID 30110629]; EP400 (BioGRID) [PMID 34079125]; ERICH1 (BioGRID) [PMID 34079125]; ESF1 (BioGRID) [PMID 34079125]; ESR1 (BioGRID) [PMID 33731348]; ESR2 (BioGRID) [PMID 29509190]; ESS2 (BioGRID) [PMID 34079125]; FAF1 (BioGRID) [PMID 26344197]; FAM50A (BioGRID) [PMID 34079125]; FANCD2 (BioGRID) [PMID 31180492]; FBRS (BioGRID) [PMID 24981860]; FEN1 (BioGRID) [PMID 34079125]; FGD5 (IntAct/BioGRID) [PMID 32203420].
CBX3 interacts with FKBP4 (BioGRID) [PMID 35831314]; FN1 (IntAct/BioGRID) [PMID 19738201]; GABPA (BioGRID) [PMID 34079125]; GDF15 (IntAct/BioGRID) [PMID 32296183]; GPATCH4 (BioGRID) [PMID 34079125]; GPKOW (BioGRID) [PMID 34079125]; GRHL1 (IntAct) [PMID 35013237]; GTF2E1 (BioGRID) [PMID 34079125]; GTF2E2 (BioGRID) [PMID 34079125]; GTF2I (BioGRID) [PMID 34079125]; GTF2IRD1 (IntAct/BioGRID) [PMID 26275350]; GTF3C1 (BioGRID) [PMID 34079125]; GTF3C4 (BioGRID) [PMID 34079125]; H1-4 (BioGRID/HPRD) [PMID 16127177, 19144645, 22514736]; H1-5 (HPRD) [PMID 17540172]; H2AB1 (BioGRID) [PMID 21888893]; H2AC7 (IntAct) [PMID 21888893]; H2AX (BioGRID) [PMID 28242625]; H2AZ1 (BioGRID) [PMID 28242625, 35271311]; H2BC10 (BioGRID) [PMID 34079125]; H2BC12 (BioGRID) [PMID 36129980]; H2BC21 (BioGRID) [PMID 35271311]; H2BC4 (BioGRID) [PMID 34079125]; H2BC6 (BioGRID) [PMID 34079125]; H2BC7 (BioGRID) [PMID 34079125].
CBX3 interacts with H2BC8 (BioGRID) [PMID 34079125]; H3-3A (IntAct/BioGRID) [PMID 17403666, 22684280, 27705803, 36089195]; H3-3B (IntAct/BioGRID) [PMID 17403666, 22684280, 27705803, 36089195]; H3-4 (IntAct/BioGRID) [PMID 20850016, 21047797, 21888893]; H3C1 (IntAct/BioGRID) [PMID 15136563, 16415788, 20011120, 20871592, 24576085, 24981860 and 4 more]; H3C10 (IntAct/BioGRID) [PMID 15136563, 16415788, 20011120, 20871592, 24576085, 24981860 and 4 more]; H3C11 (IntAct/BioGRID) [PMID 15136563, 16415788, 20011120, 20871592, 24576085, 24981860 and 4 more]; H3C12 (IntAct/BioGRID) [PMID 15136563, 16415788, 20011120, 20871592, 24576085, 24981860 and 4 more]; H3C2 (IntAct/BioGRID) [PMID 15136563, 16415788, 20011120, 20871592, 24576085, 24981860 and 4 more]; H3C3 (IntAct/BioGRID) [PMID 15136563, 16415788, 20011120, 20871592, 24576085, 24981860 and 4 more]; H3C4 (IntAct/BioGRID) [PMID 15136563, 16415788, 20011120, 20871592, 24576085, 24981860 and 4 more]; H3C6 (IntAct/BioGRID) [PMID 15136563, 16415788, 20011120, 20871592, 24576085, 24981860 and 4 more]; H3C7 (IntAct/BioGRID) [PMID 15136563, 16415788, 20011120, 20871592, 24576085, 24981860 and 4 more]; H3C8 (IntAct/BioGRID) [PMID 15136563, 16415788, 20011120, 20871592, 24576085, 24981860 and 4 more]; H4C1 (IntAct/DIP/BioGRID) [PMID 14578449, 21531907, 21888893, 24981860, 27248496, 30804502]; H4C11 (IntAct/DIP/BioGRID) [PMID 14578449, 21531907, 21888893, 24981860, 27248496, 30804502]; H4C12 (IntAct/DIP/BioGRID) [PMID 14578449, 21531907, 21888893, 24981860, 27248496, 30804502]; H4C13 (IntAct/DIP/BioGRID) [PMID 14578449, 21531907, 21888893, 24981860, 27248496, 30804502]; H4C14 (IntAct/DIP/BioGRID) [PMID 14578449, 21531907, 21888893, 24981860, 27248496, 30804502]; H4C15 (IntAct/DIP/BioGRID) [PMID 14578449, 21531907, 21888893, 24981860, 27248496, 30804502]; H4C16 (IntAct/DIP/BioGRID) [PMID 14578449, 21531907, 21888893, 24981860, 27248496, 30804502]; H4C2 (IntAct/DIP/BioGRID) [PMID 14578449, 21531907, 21888893, 24981860, 27248496, 30804502]; H4C3 (IntAct/DIP/BioGRID) [PMID 14578449, 21531907, 21888893, 24981860, 27248496, 30804502]; H4C4 (IntAct/DIP/BioGRID) [PMID 14578449, 21531907, 21888893, 24981860, 27248496, 30804502]; H4C5 (IntAct/DIP/BioGRID) [PMID 14578449, 21531907, 21888893, 24981860, 27248496, 30804502].
CBX3 interacts with H4C6 (IntAct/DIP/BioGRID) [PMID 14578449, 21531907, 21888893, 24981860, 27248496, 30804502]; H4C8 (IntAct/DIP/BioGRID) [PMID 14578449, 21531907, 21888893, 24981860, 27248496, 30804502]; H4C9 (IntAct/DIP/BioGRID) [PMID 14578449, 21531907, 21888893, 24981860, 27248496, 30804502]; HAT1 (BioGRID) [PMID 34079125]; HDAC1 (DIP) [PMID 17468742, 21531907]; HDAC2 (IntAct/DIP/BioGRID) [PMID 17468742, 21531907, 27705803]; HDGF (BioGRID) [PMID 21907836, 34079125]; HDGFL2 (BioGRID) [PMID 34079125]; HDLBP (BioGRID) [PMID 36244648]; HEATR1 (BioGRID) [PMID 34079125]; HECW2 (BioGRID) [PMID 24163370, 30208514]; HELLS (BioGRID) [PMID 34079125]; HIPK2 (BioGRID) [PMID 25151962]; HMGA1 (BioGRID) [PMID 34079125, 35271311]; HMGA2 (BioGRID) [PMID 36835656]; HMGB1 (BioGRID) [PMID 34079125]; HMGB2 (BioGRID) [PMID 34079125]; HMGB3 (BioGRID) [PMID 34079125]; HMGN2 (IntAct/BioGRID) [PMID 30021884]; HMGN5 (BioGRID) [PMID 35271311]; HMGXB4 (BioGRID) [PMID 34079125]; HNF1A (BioGRID) [PMID 18160415]; HNF4A (BIND) [PMID 14988562]; HNRNPDL (BioGRID) [PMID 34079125]; HNRNPL (BioGRID) [PMID 35831314].
CBX3 interacts with HP1BP3 (BioGRID) [PMID 34079125]; HSPA1A (BioGRID) [PMID 32687490]; HSPA1B (BioGRID) [PMID 32687490]; HSPA5 (BioGRID) [PMID 35831314]; HSPA7 (BioGRID) [PMID 32687490]; HSPA8 (BioGRID) [PMID 35831314]; HSPA9 (BioGRID) [PMID 35831314]; HSPD1 (BioGRID) [PMID 35831314]; HSPE1 (BioGRID) [PMID 22863883]; HTATSF1 (BioGRID) [PMID 34079125]; HTR2C (IntAct/BioGRID) [PMID 28298427]; IDH1 (BioGRID) [PMID 22863883]; IFI16 (BioGRID) [PMID 25693804]; IKZF1 (BioGRID) [PMID 35583604]; IKZF3 (BioGRID) [PMID 35583604]; ILKAP (BioGRID) [PMID 34079125]; INCENP (IntAct/BioGRID) [PMID 21346195, 34079125]; IRF7 (BioGRID) [PMID 35792897]; JADE3 (BioGRID) [PMID 34079125]; JUN (IntAct) [PMID 25609649]; KAT6A (BioGRID) [PMID 36180891]; KDM2A (BioGRID) [PMID 34079125]; KDM2B (IntAct/BioGRID) [PMID 24981860]; KDM3A (BioGRID) [PMID 34079125]; KDM5C (IntAct/DIP/BioGRID) [PMID 17468742].
CBX3 interacts with KDM6B (BioGRID) [PMID 30224337]; KIAA1143 (BioGRID) [PMID 34079125]; KIF14 (BioGRID) [PMID 31586073]; KIF20A (BioGRID) [PMID 31586073]; KIF23 (BioGRID) [PMID 34079125, 35831314]; KIF4A (BioGRID) [PMID 34079125]; KIFC1 (BioGRID) [PMID 34079125]; KLF11 (BioGRID) [PMID 22318730]; KMT2A (BioGRID) [PMID 34079125]; KMT2B (BioGRID) [PMID 34079125]; KMT5C (IntAct/BioGRID) [PMID 15145825, 19486527, 24981860]; KNL1 (BioGRID) [PMID 34079125]; KNOP1 (BioGRID) [PMID 34079125]; KPNA4 (IntAct) [PMID 21888893, 22810585]; KPNA6 (IntAct/BioGRID) [PMID 27705803]; L3MBTL1 (IntAct/DIP/BioGRID/HPRD) [PMID 17468742, 17540172]; L3MBTL2 (IntAct/BioGRID) [PMID 17540172, 21596310, 24981860, 27705803, 33961781]; LAP3 (IntAct/BioGRID) [PMID 32296183]; LBR (IntAct/DIP/BioGRID/HPRD) [PMID 8663349]; LCOR (BioGRID) [PMID 34079125]; LEMD3 (BioGRID) [PMID 34079125]; LIG1 (BioGRID) [PMID 33097091, 34079125]; LIG3 (BioGRID) [PMID 34079125]; LIN54 (BioGRID) [PMID 34079125]; LRIF1 (IntAct/BioGRID) [PMID 21888893, 23542155, 24981860, 27705803, 32296183, 33961781 and 1 more].
CBX3 interacts with LRRK2 (IntAct/BioGRID) [PMID 23075850, 31046837]; LRWD1 (BioGRID) [PMID 34079125]; MACF1 (BioGRID) [PMID 35831314]; MACROH2A1 (BioGRID) [PMID 22939629, 28242625]; MAD1L1 (BioGRID) [PMID 36129980]; MAD2L2 (IntAct/BioGRID) [PMID 20850016, 27705803, 33961781]; MAFB (BioGRID) [PMID 31822558]; MAP2K1 (IntAct/BioGRID) [PMID 31980649]; MAP2K5 (IntAct/BioGRID) [PMID 32707033]; MAP4K4 (BioGRID) [PMID 35271311]; MAPT (IntAct) [PMID 35063084]; MASTL (BioGRID) [PMID 34079125]; MAU2 (BioGRID) [PMID 31010829]; MAX (IntAct/DIP/BioGRID/HPRD) [PMID 12004135, 17468742, 24981860, 27705803, 29028833]; MCM2 (BioGRID) [PMID 25963833]; MDC1 (BioGRID) [PMID 22990118, 34079125]; MECOM (BioGRID) [PMID 30462309]; MECP2 (BioGRID) [PMID 22615490, 34079125]; MED1 (BioGRID) [PMID 34079125]; MEN1 (BioGRID) [PMID 35850772]; METTL14 (IntAct/BioGRID) [PMID 29507755]; MFAP1 (BioGRID) [PMID 34079125]; MGA (IntAct/DIP/BioGRID) [PMID 17468742, 20850016, 20936779, 24981860, 27705803, 33961781 and 1 more]; MIS12 (BIND/IntAct/BioGRID/HPRD) [PMID 15502821, 24981860, 27705803, 33961781]; MIS18BP1 (BioGRID) [PMID 34079125].
CBX3 interacts with MKI67 (BIND/BioGRID/HPRD) [PMID 11793364, 12485163, 34079125]; MOB3C (BioGRID) [PMID 37536630]; MORC2 (BioGRID) [PMID 34079125]; MRPL12 (IntAct/BioGRID) [PMID 32296183]; MSANTD2 (BioGRID) [PMID 34079125]; MSL1 (IntAct/BioGRID) [PMID 27705803]; MXD1 (BioGRID) [PMID 29028833]; MYBL2 (BioGRID) [PMID 34079125]; MYC (BioGRID) [PMID 29467282, 30415952, 35013218, 36424410]; MYCN (BioGRID) [PMID 35013218]; MYL12B (IntAct/BioGRID) [PMID 27705803]; MYO1E (BioGRID) [PMID 35271311]; MYSM1 (BioGRID) [PMID 34079125]; NAA40 (BioGRID) [PMID 33916271]; NACC1 (BioGRID) [PMID 34079125]; NCOR1 (DIP/BioGRID) [PMID 17468742, 34079125, 36129980]; NECAP1 (BioGRID) [PMID 35271311]; NFATC2 (BioGRID) [PMID 27637333]; NFATC2IP (BioGRID) [PMID 34079125]; NFRKB (BioGRID) [PMID 34079125]; NGB (BioGRID) [PMID 31405213]; NIPBL (BioGRID) [PMID 15882967, 20850016, 28167679, 34079125]; NLRP3 (IntAct/BioGRID) [PMID 26496610]; NOL8 (BioGRID) [PMID 34079125]; NOP14 (BioGRID) [PMID 34079125].
CBX3 interacts with NOSIP (BioGRID) [PMID 34079125]; NPM1 (BioGRID) [PMID 25349213]; NR2C2 (BioGRID) [PMID 30463901, 34079125]; NSD1 (BioGRID) [PMID 34079125]; NSD2 (BioGRID) [PMID 31248990, 34079125]; NSD3 (IntAct/BioGRID) [PMID 20936779, 34079125]; NSL1 (IntAct/BioGRID) [PMID 20231385, 21888893, 24981860, 27705803, 34079125]; NSRP1 (BioGRID) [PMID 34079125]; NUCKS1 (BioGRID) [PMID 35271311]; NUMA1 (BioGRID) [PMID 35271311]; NUP93 (BioGRID) [PMID 35831314]; NUPR1 (BioGRID) [PMID 32780723]; OBSL1 (BioGRID) [PMID 24711643]; ORC2 (BioGRID) [PMID 34079125]; ORC3 (BioGRID) [PMID 34079125]; OXCT1 (BioGRID) [PMID 22863883]; PARP1 (BioGRID) [PMID 34079125, 35271311]; PCGF1 (BioGRID) [PMID 24981860]; PCGF2 (BioGRID) [PMID 24981860]; PCGF3 (BioGRID) [PMID 24981860]; PCGF5 (BioGRID) [PMID 24981860]; PCGF6 (IntAct/BioGRID) [PMID 12004135, 22325352, 24981860, 27705803, 28514442, 33961781]; PDLIM5 (BioGRID) [PMID 35831314]; PDS5A (BioGRID) [PMID 34079125]; PDS5B (BioGRID) [PMID 34079125].
CBX3 interacts with PGD (BioGRID) [PMID 34079125]; PGK1 (BioGRID) [PMID 34079125]; PHF10 (BioGRID) [PMID 34079125]; PHF3 (BioGRID) [PMID 34079125]; PHIP (BioGRID) [PMID 34079125]; PIAS1 (BioGRID) [PMID 34079125, 34537242]; PIAS4 (BioGRID) [PMID 34079125]; PIH1D1 (BioGRID) [PMID 28515276]; PIK3R1 (IntAct/BioGRID) [PMID 32203420]; PIM1 (BioGRID/HPRD) [PMID 10664448]; PINX1 (BioGRID) [PMID 34079125]; PLEKHA4 (BioGRID) [PMID 31091453]; PMF1 (IntAct/BioGRID) [PMID 24981860, 27705803, 33961781]; POGK (BioGRID) [PMID 34079125]; POGZ (IntAct/BioGRID) [PMID 20562864, 20850016, 21888893, 24981860, 27705803, 33961781 and 1 more]; POLD3 (BioGRID) [PMID 34079125]; POLR2A (BioGRID) [PMID 16061184, 22684280]; POLR3C (BioGRID) [PMID 34079125]; POTEE (IntAct) [PMID 21888893]; PPA1 (BioGRID) [PMID 35831314]; PPIL2 (BioGRID) [PMID 34079125]; PPM1G (BioGRID) [PMID 34079125]; PPP1R12A (BioGRID) [PMID 35831314]; PPWD1 (BioGRID) [PMID 34079125]; PRC1 (BioGRID) [PMID 31586073].
CBX3 interacts with PRCC (BioGRID) [PMID 34079125]; PRDM10 (BioGRID) [PMID 33961781]; PRDM16 (BioGRID) [PMID 30462309]; PRKACA (IntAct) [PMID 21888893]; PRKDC (IntAct) [PMID 21888893]; PRKG1 (IntAct/BioGRID) [PMID 32707033]; PRKN (BioGRID) [PMID 24244333, 35459780]; PRP4K (BioGRID) [PMID 34079125]; PRPF3 (BioGRID) [PMID 34079125]; PRR14 (IntAct/BioGRID) [PMID 27705803, 32296183, 33961781, 34079125]; PSIP1 (BioGRID) [PMID 34079125]; PSMD4 (BioGRID) [PMID 35831314]; PTMS (BioGRID) [PMID 22863883]; PTRH2 (BioGRID) [PMID 34079125]; PUS7 (BioGRID) [PMID 34079125]; RAB7A (BioGRID) [PMID 34079125]; RAD18 (BioGRID) [PMID 31076518, 34079125]; RAD51AP1 (BioGRID) [PMID 34079125]; RAD54L2 (IntAct/BioGRID) [PMID 32296183]; RAF1 (BioGRID) [PMID 36244648]; RARA (BioGRID) [PMID 25349213]; RARS1 (BioGRID) [PMID 35831314]; RB1 (IntAct/BioGRID/HPRD) [PMID 17540172, 27705803]; RBAK (BioGRID) [PMID 34079125]; RBBP4 (IntAct/BioGRID) [PMID 27705803, 35271311].
CBX3 interacts with RBBP6 (BioGRID) [PMID 34079125]; RBM27 (BioGRID) [PMID 34079125]; RBM39 (BioGRID) [PMID 28302793]; RBPJ (BioGRID) [PMID 36129980]; RBX1 (BioGRID) [PMID 30349055]; RCN2 (IntAct/BioGRID) [PMID 27705803]; RECQL4 (BioGRID) [PMID 29229926]; RELB (BioGRID) [PMID 19690169]; REST (DIP/BioGRID) [PMID 17468742, 27976729]; REXO4 (BioGRID) [PMID 34079125]; RFC1 (BioGRID) [PMID 34079125]; RFX1 (BioGRID) [PMID 34079125]; RIF1 (BioGRID) [PMID 34079125]; RING1 (IntAct/DIP/BioGRID/HPRD) [PMID 12004135, 17468742, 24981860, 27705803, 33961781, 35831314]; RLF (IntAct/BioGRID) [PMID 27705803, 33961781, 34079125]; RNF113A (BioGRID) [PMID 35819319]; RNF169 (BioGRID) [PMID 34079125]; RNF2 (IntAct/DIP/BioGRID) [PMID 17468742, 22325352, 24457600, 24981860, 27705803, 33961781]; RNF4 (BioGRID) [PMID 29180619]; RP9 (BioGRID) [PMID 34079125]; RPL35A (IntAct/BioGRID) [PMID 27705803]; RPS19BP1 (IntAct/BioGRID) [PMID 24981860]; RREB1 (BioGRID) [PMID 34079125]; RRM1 (BioGRID) [PMID 35831314]; RRS1 (BioGRID) [PMID 34079125].
CBX3 interacts with RSBN1 (BioGRID) [PMID 34079125]; RSBN1L (BioGRID) [PMID 34079125]; RSF1 (BioGRID) [PMID 34079125, 35831314]; RTF1 (BioGRID) [PMID 34079125]; RYBP (IntAct/BioGRID) [PMID 22325352, 24981860, 27705803, 33961781, 34316702]; SAP130 (BioGRID) [PMID 34079125]; SBNO1 (BioGRID) [PMID 34079125]; SCAI (IntAct/BioGRID) [PMID 27705803]; SCGB2A1 (IntAct/BioGRID) [PMID 27705803]; SCML2 (BioGRID) [PMID 34079125]; SENP6 (BioGRID) [PMID 34079125]; SENP7 (IntAct/BioGRID) [PMID 27705803, 33961781, 34079125]; SET (BioGRID) [PMID 34079125]; SETD1A (BioGRID) [PMID 31076518]; SETD2 (BioGRID) [PMID 36129980]; SETDB1 (BioGRID) [PMID 34079125]; SGO1 (IntAct/DIP/BioGRID) [PMID 18716626, 24981860]; SHCBP1 (BioGRID) [PMID 35831314]; SIRT1 (BioGRID) [PMID 34079125]; SIRT6 (BioGRID) [PMID 34244565]; SIRT7 (BioGRID) [PMID 22586326]; SIX4 (BioGRID) [PMID 34079125]; SLC25A5 (BioGRID) [PMID 36129980]; SLC4A1AP (BioGRID) [PMID 34079125]; SLFN11 (BioGRID) [PMID 34079125].
CBX3 interacts with SLX9 (BioGRID) [PMID 34079125]; SMARCA1 (BioGRID) [PMID 34079125]; SMARCA4 (IntAct/BioGRID) [PMID 21888893, 34079125]; SMARCA5 (BioGRID) [PMID 35271311, 35831314]; SMARCAD1 (BioGRID) [PMID 21549307, 34079125]; SMARCE1 (BioGRID) [PMID 34079125]; SMCHD1 (BioGRID) [PMID 33961781, 34079125]; SMG6 (IntAct) [PMID 21888893]; SMNDC1 (BioGRID) [PMID 34079125]; SMYD1 (IntAct/BioGRID) [PMID 24981860]; SNCA (BioGRID) [PMID 36634849]; SNRK (IntAct/BioGRID) [PMID 32707033]; SNW1 (BioGRID) [PMID 34079125]; SP100 (IntAct/DIP/BioGRID/HPRD) [PMID 9636146, 9636147, 31753913, 32296183]; SP110 (BioGRID) [PMID 31753913]; SPAG7 (BioGRID) [PMID 34079125]; SPEN (BioGRID) [PMID 34079125]; SPRR1B (IntAct/BioGRID) [PMID 27705803]; SRFBP1 (BioGRID) [PMID 34079125]; SRPK1 (IntAct/BioGRID) [PMID 32707033]; SRRM1 (BioGRID) [PMID 16159877]; SRRM2 (BioGRID) [PMID 34079125]; SRRT (BioGRID) [PMID 35831314]; SSB (BioGRID) [PMID 34079125]; SSRP1 (BioGRID) [PMID 35271311, 35831314].
CBX3 interacts with STAG2 (BioGRID) [PMID 34079125]; STEEP1 (BioGRID) [PMID 34079125]; STK16 (IntAct/BioGRID) [PMID 32296183]; SUGP1 (BioGRID) [PMID 34079125]; SUPT16H (BioGRID) [PMID 35831314]; SUPT5H (BioGRID) [PMID 34079125]; SUV39H1 (IntAct/BioGRID) [PMID 24981860, 27705803, 32296183, 33961781]; SUV39H2 (BioGRID) [PMID 33961781, 34079125]; SUZ12 (BioGRID) [PMID 24457600]; SYAP1 (BioGRID) [PMID 26344197]; TADA3 (BioGRID) [PMID 34079125]; TAF9B (BioGRID) [PMID 34079125]; TALDO1 (BioGRID) [PMID 22863883, 34079125]; TAX1BP1 (BioGRID) [PMID 33545068]; TBCK (IntAct/BioGRID) [PMID 32707033]; TCF20 (BioGRID) [PMID 34079125]; TCF7L2 (IntAct/BioGRID) [PMID 30833792]; TERF2IP (BioGRID) [PMID 34079125]; TFDP1 (IntAct/DIP/BioGRID/HPRD) [PMID 12004135, 17468742, 24981860, 27705803]; TFDP2 (BioGRID) [PMID 33961781]; TGOLN2 (BioGRID) [PMID 35696571]; THOP1 (BioGRID) [PMID 22863883]; TIPARP (BioGRID) [PMID 35439318]; TLK2 (BioGRID) [PMID 36129980]; TNIP2 (BioGRID) [PMID 27609421].
CBX3 interacts with TNKS1BP1 (BioGRID) [PMID 22939629]; TOP1 (BioGRID) [PMID 34079125]; TOP2A (BioGRID) [PMID 34079125]; TOP2B (BioGRID) [PMID 34079125]; TOPBP1 (BioGRID) [PMID 36129980]; TOR1AIP1 (BioGRID) [PMID 34079125]; TP53BP1 (BioGRID) [PMID 22990118]; TPX2 (BioGRID) [PMID 34079125]; TRIM14 (BioGRID) [PMID 29053956]; TRIM24 (IntAct/DIP/BioGRID/HPRD) [PMID 10562550, 21531907, 34079125]; TRIM28 (IntAct/DIP/BioGRID/HPRD) [PMID 10330177, 10562550, 11336697, 19498464, 20675861, 20850016 and 9 more]; TRIM33 (IntAct/DIP/BioGRID) [PMID 20603019, 21531907, 34079125]; TRIM39 (BioGRID) [PMID 23077635]; TRIM67 (BioGRID) [PMID 36215168]; TRIP12 (BioGRID) [PMID 34079125]; TRIR (BioGRID) [PMID 34079125]; TSR1 (BioGRID) [PMID 34079125]; UBA2 (BioGRID) [PMID 34079125]; UBE2O (BioGRID) [PMID 36273042]; UBN2 (BioGRID) [PMID 34079125]; UBTF (BioGRID) [PMID 34079125]; UBXN7 (BioGRID) [PMID 34079125]; UFL1 (BioGRID) [PMID 32807901]; UHRF1 (BioGRID) [PMID 28803780, 34079125]; UIMC1 (BioGRID) [PMID 34079125].
CBX3 interacts with ULK3 (IntAct/BioGRID) [PMID 32707033]; UNK (BioGRID) [PMID 25737280]; USP14 (BioGRID) [PMID 30425250]; USP37 (BioGRID) [PMID 26299517]; UTP14A (BioGRID) [PMID 34079125]; VCAM1 (IntAct) [PMID 22623428]; VDAC1 (IntAct/BioGRID) [PMID 29128334]; VHL (BioGRID) [PMID 22234250]; VIRMA (BioGRID) [PMID 35831314]; VPS72 (BioGRID) [PMID 34079125]; VRK1 (BioGRID) [PMID 28927264]; WAC (BioGRID) [PMID 34079125]; WAPL (BioGRID) [PMID 34079125]; WDR1 (BioGRID) [PMID 22863883]; WDR11 (BioGRID) [PMID 35831314]; WDR3 (BioGRID) [PMID 34079125]; WDR36 (BioGRID) [PMID 34079125]; WDR43 (BioGRID) [PMID 34079125]; WDR5 (IntAct/BioGRID) [PMID 24981860, 27705803, 33022573]; WDR70 (BioGRID) [PMID 34079125]; WDR76 (BioGRID) [PMID 27248496, 31353912]; WIZ (IntAct/BioGRID) [PMID 27705803, 33961781, 34079125]; WRNIP1 (BioGRID) [PMID 34079125]; XPC (BioGRID) [PMID 34079125]; XPO1 (BioGRID) [PMID 32203172].
CBX3 interacts with XRCC1 (BioGRID) [PMID 34079125]; XRCC6 (IntAct/BioGRID) [PMID 21888893, 34079125]; YAF2 (IntAct/BioGRID) [PMID 12004135, 22325352, 24981860, 27705803]; YEATS2 (BioGRID) [PMID 34079125]; YJU2 (BioGRID) [PMID 34079125]; YWHAE (BioGRID) [PMID 22939629, 35831314]; YY1 (BioGRID) [PMID 34079125]; ZBTB21 (BioGRID) [PMID 34079125]; ZC3H13 (BioGRID) [PMID 35831314]; ZC3H4 (BioGRID) [PMID 34079125]; ZC3HC1 (BioGRID) [PMID 34079125]; ZEB1 (BioGRID) [PMID 34079125]; ZFP1 (BioGRID) [PMID 34079125]; ZFP30 (BioGRID) [PMID 34079125]; ZFP82 (BioGRID) [PMID 34079125]; ZFP91 (BioGRID) [PMID 35831314]; ZHX3 (BioGRID) [PMID 34079125]; ZKSCAN4 (BioGRID) [PMID 34079125]; ZMAT2 (BioGRID) [PMID 34079125]; ZMYM1 (BioGRID) [PMID 34079125]; ZMYM2 (BioGRID) [PMID 34079125]; ZMYM3 (IntAct/BioGRID) [PMID 27705803, 34079125]; ZMYM4 (IntAct/BioGRID) [PMID 27705803, 34079125]; ZMYND8 (BioGRID) [PMID 31753913]; ZNF10 (BioGRID) [PMID 20176155].
CBX3 interacts with ZNF131 (BioGRID) [PMID 34079125]; ZNF136 (BioGRID) [PMID 34079125]; ZNF148 (BioGRID) [PMID 34079125]; ZNF16 (IntAct) [PMID 21888893]; ZNF184 (BioGRID) [PMID 34079125]; ZNF217 (BioGRID) [PMID 34079125]; ZNF226 (BioGRID) [PMID 34079125]; ZNF227 (BioGRID) [PMID 34079125]; ZNF24 (BioGRID) [PMID 34079125]; ZNF250 (BioGRID) [PMID 34079125]; ZNF263 (BioGRID) [PMID 32051553]; ZNF280C (IntAct/BioGRID) [PMID 27705803, 32296183, 33961781, 34079125]; ZNF280D (IntAct/BioGRID) [PMID 21888893, 27705803, 32296183, 34079125]; ZNF281 (BioGRID) [PMID 34079125]; ZNF283 (IntAct) [PMID 21888893]; ZNF292 (IntAct/BioGRID) [PMID 27705803, 34079125]; ZNF316 (BioGRID) [PMID 34079125]; ZNF324 (BioGRID) [PMID 33961781]; ZNF330 (BioGRID) [PMID 34079125]; ZNF33A (BioGRID) [PMID 34079125]; ZNF354A (BioGRID) [PMID 34079125]; ZNF362 (BioGRID) [PMID 34079125]; ZNF420 (BioGRID) [PMID 34079125]; ZNF451 (BioGRID) [PMID 34079125]; ZNF460 (IntAct) [PMID 21888893].
CBX3 interacts with ZNF462 (IntAct/BioGRID) [PMID 27705803, 33961781, 34079125]; ZNF483 (BioGRID) [PMID 34079125]; ZNF496 (BioGRID) [PMID 20176155]; ZNF512 (BioGRID) [PMID 34079125]; ZNF512B (BioGRID) [PMID 34079125]; ZNF518A (IntAct/BioGRID) [PMID 27705803, 33961781]; ZNF518B (IntAct/BioGRID) [PMID 27705803, 33961781, 34079125]; ZNF552 (IntAct) [PMID 21888893]; ZNF566 (BioGRID) [PMID 34079125]; ZNF567 (BioGRID) [PMID 34079125]; ZNF568 (BioGRID) [PMID 34079125]; ZNF570 (BioGRID) [PMID 34079125]; ZNF607 (BioGRID) [PMID 34079125]; ZNF615 (BioGRID) [PMID 34079125]; ZNF629 (BioGRID) [PMID 34079125]; ZNF644 (IntAct/BioGRID) [PMID 24981860, 27705803, 33961781, 34079125]; ZNF646 (BioGRID) [PMID 34079125]; ZNF670 (IntAct) [PMID 21888893]; ZNF689 (IntAct/BioGRID) [PMID 27705803]; ZNF747 (BioGRID) [PMID 33961781]; ZNF750 (BioGRID) [PMID 25228645]; ZNF776 (BioGRID) [PMID 34079125]; ZNF780A (BioGRID) [PMID 34079125]; ZNF8 (IntAct/BioGRID) [PMID 21888893, 34079125]; ZNF829 (BioGRID) [PMID 34079125].
CBX3 interacts with ZNF830 (BioGRID) [PMID 34079125]; ZNF850 (BioGRID) [PMID 34079125]; ZNF91 (BioGRID) [PMID 34079125]; ZRANB1 (BioGRID) [PMID 35944360]; ZRANB2 (BioGRID) [PMID 34079125]; ZSCAN21 (BioGRID) [PMID 34079125]; ZSWIM9 (IntAct/BioGRID) [PMID 27705803, 33961781].
CBX3 is in a complex with BMI1 (CORUM) [PMID 15009096]; CBX8 (CORUM) [PMID 15009096]; CENPA (CORUM) [PMID 15009096]; CENPB (CORUM) [PMID 15009096]; CENPC (CORUM) [PMID 15009096]; CENPH (CORUM) [PMID 15009096]; CENPI (CORUM) [PMID 15009096]; CENPK (CORUM) [PMID 15009096]; CENPL (CORUM) [PMID 15009096]; CENPM (CORUM) [PMID 15009096]; CENPO (CORUM) [PMID 15009096]; CENPU (CORUM) [PMID 15009096]; COBLL1 (CORUM) [PMID 15009096]; CUL4A (CORUM) [PMID 15009096]; DDB1 (CORUM) [PMID 15009096]; DHX38 (CORUM) [PMID 15009096]; EHMT1 (CORUM) [PMID 28615290]; EHMT2 (CORUM) [PMID 28615290]; FBL (CORUM) [PMID 15009096]; HSPA5 (CORUM) [PMID 15009096]; HSPA8 (CORUM) [PMID 15009096]; KIF23 (CORUM) [PMID 15009096]; L3MBTL1 (IntAct) [PMID 14681455]; NR3C1 (CORUM) [PMID 28615290]; NUP93 (CORUM) [PMID 15009096].
CBX3 is in a complex with PLPPR3 (CORUM) [PMID 15009096]; RACGAP1 (CORUM) [PMID 15009096]; RB1 (IntAct) [PMID 14681455]; RING1 (CORUM) [PMID 15009096]; RNF2 (CORUM) [PMID 15009096]; RSF1 (CORUM) [PMID 15009096]; SHCBP1 (CORUM) [PMID 15009096]; SMARCA5 (CORUM) [PMID 15009096]; SRRT (CORUM) [PMID 15009096]; SSRP1 (CORUM) [PMID 15009096]; SUPT16H (CORUM) [PMID 15009096]; VIRMA (CORUM) [PMID 15009096]; WDR11 (CORUM) [PMID 15009096]; WTAP (CORUM) [PMID 15009096]; ZC3H13 (CORUM) [PMID 15009096]; ZFP91 (CORUM) [PMID 15009096].